Organism: Homo sapiens
Source: CellMarker 2.0
Tissue: Peripheral blood
Condition: normal

Marker genes (9):
- CD14 (CD14 molecule): experiment (PMID 25799053)
- ITGAX (integrin subunit alpha X): experiment (PMID 25799053)
- FCGR3A (Fc gamma receptor IIIa): reported as CD16; experiment (PMID 25799053)
- CD33 (CD33 molecule): experiment (PMID 25799053)
- IL3RA (interleukin 3 receptor subunit alpha): reported as CD123; experiment (PMID 25799053)
- FUT4 (fucosyltransferase 4): reported as CD15; experiment (PMID 25799053)
- CEACAM8 (CEA cell adhesion molecule 8): reported as CD66b; experiment (PMID 25799053)
- HLA-DR: experiment (PMID 25799053)
- ITGAM (integrin subunit alpha M): experiment (PMID 25799053)

Cell type: Immature myeloid cell, Peripheral blood
Cell Ontology: CL:0000763
Papers: A method for identification and analysis of non-overlapping myeloid immunophenotypes in humans. PloS one 2015 (PMID 25799053)
